PEMT
Homo sapiens, miEAA, NPInter mature

microRNAs (10):
hsa-miR-1301-3p, hsa-miR-4287, hsa-miR-320a-3p, hsa-miR-34a-3p, hsa-miR-367-3p, hsa-miR-320b, hsa-miR-545-3p, hsa-miR-320d, hsa-miR-320c, hsa-miR-4268
